pop-1
Caenorhabditis elegans, WormEnrichr library Gene Interaction Hubs BioGRID 2018

Set type: interaction partners of the named gene

Genes (14):
bar-1, daf-2, egl-15, glp-1, let-60, let-756, lin-23, lin-35, lit-1, mom-2, nhr-25, pry-1, sem-5, sos-1
